EEG with occipital slowing
Homo sapiens, Human Phenotype Ontology gene annotations

Slowing in occipital areas of the scalp EEG.

Identifier: HP:0011210
Parent terms: is a EEG with focal slow activity

Genes with this phenotype in their diseases (1):
- GNB1 (G protein subunit beta 1): intellectual developmental disorder, autosomal dominant 42 (OMIM:616973, 1/13)
